succinyl-CoA metabolic process
Homo sapiens, Harmonizome dataset GO Biological Process Annotations 2023

The chemical reactions and pathways involving succinyl-CoA, a compound composed of the monovalent acyl group 3-carboxypropanoyl, derived from succinic acid by loss of one OH group, linked to coenzyme A. (Gene Ontology, GO_0006104)

Link: http://amigo.geneontology.org/amigo/term/GO_0006104
Set type: biological process
Association: gene-biological process associations from curated gene annotations
Measurement: association by literature curation

Genes (9):
- NUDT8 (nudix hydrolase 8)
- ACOT4 (acyl-CoA thioesterase 4)
- SUCLG1 (succinate-CoA ligase GDP/ADP-forming subunit alpha)
- NUDT19 (nudix hydrolase 19)
- SUCLA2 (succinate-CoA ligase ADP-forming subunit beta)
- NUDT7 (nudix hydrolase 7)
- DLST (dihydrolipoamide S-succinyltransferase)
- SUCLG2 (succinate-CoA ligase GDP-forming subunit beta)
- OGDH (oxoglutarate dehydrogenase)
